Organism: Xenopus tropicalis
Source: Gene Ontology annotations
Aspect: biological process
Evidence codes: IBA biological aspect of ancestor

Genes annotated directly: involved in, IBA (4):
ffar2, ffar3, LOC101733212, LOC108644815

GO term: cellular response to fatty acid
Any process that results in a change in state or activity of a cell (in terms of movement, secretion, enzyme production, gene expression, etc.) as a result of a fatty acid stimulus.
Identifier: GO:0071398
Parent terms: is a response to fatty acid; is a cellular response to lipid; is a cellular response to oxygen-containing compound
